GO term: isopentenyl diphosphate biosynthetic process, mevalonate pathway
Species: Aspergillus nidulans FGSC A4
Database: Gene Ontology annotations
Description: The chemical reactions and pathways resulting in the formation of isopentenyl diphosphate, via the intermediate mevalonate. This pathway converts acetate, in the form of acetyl-CoA, to isopentenyl diphosphate (IPP), the fundamental unit in isoprenoid biosynthesis, through a series of mevalonate intermediates.
Identifier: GO:0019287
Synonyms: Ac-MVA pathway; acetate-mevalonate pathway; isopentenyl diphosphate anabolism, mevalonate pathway; isopentenyl diphosphate biosynthetic process via mevalonate; isopentenyl diphosphate formation, mevalonate pathway; isopentenyl diphosphate synthesis, mevalonate pathway
Parent terms: is a acetyl-CoA metabolic process; is a isopentenyl diphosphate biosynthetic process
Aspect: biological process
Evidence codes: IBA biological aspect of ancestor; IEA electronic annotation

Genes annotated directly (3):
- erg12 (mevalonate kinase): involved in, IBA; IEA
- erg8 (phosphomevalonate kinase): involved in, IBA; IEA
- mvd1 (diphosphomevalonate decarboxylase MVD1): involved in, IBA; IEA
